immunodeficiency 46
Danio rerio, Alliance of Genome Resources disease annotations

A combined T cell and B cell immunodeficiency characterized by hypo- or agammaglobulinemia, normal lymphocyte counts, intermittent neutropenia, intermittent thrombocytopenia, decreased numbers of memory B cells, impaired immunoglobulin class-switching, and decreased proliferative responses of T cells that has material basis in homozygous or compound heterozygous mutation in the TFRC gene on chromosome 3q29.

Identifier: DOID:0111948
Synonyms: CID due to TFRC deficiency; combined immunodeficiency due to TFRC deficiency; IMD46; TFRC-related combined immunodeficiency; TFRC-RELATED CONDITION
Parent terms: is a autosomal recessive disease; is a combined T cell and B cell immunodeficiency
Evidence codes: IEA electronic annotation

Associated genes (2):
- tfr1a (transferrin receptor 1a): implicated via orthology, IEA based on TFRC (Hsa)
- tfr1b (transferrin receptor 1b): implicated via orthology, IEA based on TFRC (Hsa)
